hsa-miR-4330
Homo sapiens, Harmonizome dataset TargetScan Predicted Conserved microRNA Targets

Link: http://www.targetscan.org/cgi-bin/targetscan/vert_70/targetscan.cgi?mirg=hsa-miR-4330
Set type: microRNA
Association: target gene-microRNA associations predicted using conserved miRNA seed sequences
Measurement: association by computational motif search

Genes (265):
FOXD3 AGTR1 HMMR UBE3C GPR160 NPAS2 STK40 DEPDC1 INSR BRWD1 SCD METTL13 ABCA1 ATP8B1 NRXN1 GFPT1 STAC VIRMA ZNF740 CNGB3 HEXIM1 LRRTM1 KDELR2 TCF20 UBE2D3
SYNM ZNF655 FUCA1 TRMT13 ITSN1 FAXC DNAJC24 FUT8 DNAJC11 ISYNA1 RPS6KA3 ATP1A4 PIEZO2 LMBR1L PPP4R3B PCYOX1 B3GALT1 ZNF80 SERF2 SPIB FGFR1 MKLN1 TAOK2 CS ORC4
BAGE4 ZNRF2 RNF141 SMIM12 CORO1C BAGE5 SLCO2B1 KDM5B METAP2 SLC16A6 BCL6 USF3 EMP1 RNF170 SLC35D1 TMT1A ACTN2 ARFGEF3 PRKD1 CD93 OXSR1 TET2 DDX23 BAGE2 BAGE3
NCOA1 BRPF3 ULK2 TRIQK ARHGEF33 MTRNR2L7 PAQR3 FAM222A NAIF1 TNFRSF11B ANKRD44 ALG9 ILDR1 HACD3 NEFL TMTC3 RNF138 ZSCAN25 NSUN2 ANAPC7 ATXN7L3B ORMDL3 RAB11A ANTXR1 SEMA4A
C1orf21 SLC2A10 KATNBL1 RUNDC3B PRM2 SHISA2 SRGAP1 USP15 FBXO34 TASL FGD6 FOXI1 SPTY2D1 BNIP5 MATR3 COL12A1 VXN IL36RN ANKRD11 GGCX DENND1A MTRNR2L1 DPYSL2 C1QTNF3 FRMPD4
DLC1 PXT1 CLDN11 RNF157 PCNX1 POLE3 MTMR7 NIPAL3 GAP43 MTTP MOCS3 VGLL3 SMAGP UBAP2 GPRC5A SRL RCBTB2 BET1 UNC5D LNX2 FOXO1 RCOR3 C7 AK2 ZNF652
KRT83 NFASC DPP3 CPNE5 JPH4 NFIB KIF21B ADGRA1 PHLPP1 MICOS10 LRIG1 ZNF512 CHP1 PIP4K2C SNTB1 SLC48A1 ACVR1C STN1 STAT3 EPB41L1 TRIOBP PEX26 BRD3 KLHL9 RBM12
INSIG1 SHISAL1 IGDCC4 CACUL1 ASIC1 FBXO33 KPNA6 FBXO9 ATXN7L1 WDR33 SLC46A1 MIP ADD2 MYCBP SKP1 C1orf116 SETD7 MAP3K2 ITGB3 CCDC117 ARF3 GAL3ST3 ODR4 ZBTB21 MBNL1
GIGYF1 PCLO GABRA4 CITED4 EDARADD LYPLA2 CELSR2 FAM110B ZNF516 ANK1 KCNAB1 ANKFY1 CELF2 ZIC4 NFAT5 GSK3B TNRC6C ATP2B4 SMAD2 CTTNBP2NL KIF3B OPHN1 AAK1 PARVA SCAI
SYNJ2BP DDHD1 DNAJC27 CREB5 TMEM26 NAA50 SLC11A2 NUP210 SLC8A2 KCNK10 WNK3 TMEM182 IRGQ ANKH SSR1 SAP30L METTL8 LUZP1 CREB1 KDSR NOTCH2NLA CLMN SH3PXD2A GIGYF2 SYNPO2
SNX30 MOB1B GAS7 ATXN1L YIPF6 AMOT RASAL2 BMPR1B CNOT6L LIF SMURF1 IFFO2 TRABD2B SPTLC2 LIFR
